cell cycle
Danio rerio, ZFIN single-gene phenotypes, by affected structure or process

The progression of biochemical and morphological phases and events that occur in a cell during successive cell replication or nuclear replication events. Canonically, the cell cycle comprises the replication and segregation of genetic material followed by the division of the cell, but in endocycles or syncytial cells nuclear replication or nuclear division may not be followed by cell division.

Identifier: GO:0007049
Synonyms: cell-division cycle
Parent terms: is a cellular process
Child terms with annotated genes: mitotic cell cycle (60); cell cycle process (77); meiotic cell cycle (10)
Aspect: biological process

Genes whose perturbation gives this phenotype (10):
- c1ql4l (complement component 1, q subcomponent-like 4 like): (rate) WT + MO1-c1ql4l + MO4-tp53 ZDB-PUB-080610-2; (disrupted) WT + MO1-c1ql4l ZDB-PUB-080610-2
- cdc25b (cell division cycle 25B): (arrested) WT + MO1-cdc25b ZDB-PUB-120928-30; (arrested) WT + MO2-cdc25b ZDB-PUB-120928-30; (arrested) cdc25b<cz319/cz319> ZDB-PUB-120928-30
- cdt1 (chromatin licensing and DNA replication factor 1): (process quality) WT + MO1-cdt1 ZDB-PUB-121102-7
- fbxo5 (F-box protein 5): (process quality) WT + MO4-fbxo5 ZDB-PUB-121102-7; (lacking processual parts DNA replication) fbxo5<x1/x1> ZDB-PUB-130514-1; (lacking processual parts mitotic cell cycle) fbxo5<x1/x1> ZDB-PUB-130514-1; 2 more
- gne (glucosamine (UDP-N-acetyl)-2-epimerase/N-acetylmannosamine kinase): (increased magnitude) gne<rm4/rm4> ZDB-PUB-221115-3
- impdh2 (inosine monophosphate dehydrogenase 2): (rhythm quality) AB + MO1-impdh2 ZDB-PUB-150226-2
- kcnh6a (potassium voltage-gated channel subfamily H member 6a): (decreased rate) kcnh6a<tb218/tb218> ZDB-PUB-100625-24
- rps7 (ribosomal protein S7): (disrupted) WT + MO1-rps7 ZDB-PUB-110520-25
- tubg1 (tubulin, gamma 1): (process quality) WT + MO1-tubg1 ZDB-PUB-181115-8
- ybx1 (Y box binding protein 1): (arrested) ybx1<tsu3d5i/+> (TU) ZDB-PUB-180824-2

Further genes annotated to more specific terms (89):
rhoab, bmb, mybl2b, ncapg, epas1b, bmpr1bb, cdc16, plk4, rack1, aurka, e2f5, cenpt, spo11, aspm, birc5a, vangl2, sass6, dctn2, ewsr1a, mcm3l, sycp2, lin9, mlh1, esco2, nde1,
swd, rnu12, cenpw, swap70b, cdc20, odad3, stil, ewsr1b, hey2, smc3, depdc1b, ift88, numa1, mafba, gcna, ccnb1, dry, dchs1b, plk1, insm1a, birc5b, wdr36, pals1a, cdk5rap3, dync1li2,
trpm7, stat3, h2af1al, igf2bp3, prkci, diaph2, cdh2, cetn4, llgl1, cdc6, pdcd2, smarcal1, dync1li1, antxr2a, scrt2, nebel, rad21a, aurkb, scrib, gon4lb, grk3, imo, cfy, espl1, brca2,
rb1, cenph, top2a, zfyve26, wtip, pes1, slbp, sycp1, racgap1, irx7, prickle1a, cdc26, sec13, ddx4
